Organism: Homo sapiens
Source: miEAA, NPInter mature

microRNAs (1):
hsa-miR-125b-5p

microRNA set: MMAB
